Organism: Homo sapiens
Source: Harmonizome dataset DISEASES Text-mining Gene-Disease Association Evidence Scores
Set type: disease
Association: gene-disease associations from automated text-mining of biomedical literature
Measurement: association by text-mining

Genes (13):
- SS18 (SS18 subunit of BAF chromatin remodeling complex)
- SSX1 (SSX family member 1)
- BCL2 (BCL2 apoptosis regulator)
- ISL1 (ISL LIM homeobox 1)
- SMARCB1 (SWI/SNF related BAF chromatin remodeling complex subunit B1)
- B3GAT1 (beta-1,3-glucuronyltransferase 1)
- MAG (myelin associated glycoprotein)
- CDH2 (cadherin 2)
- MET (MET proto-oncogene, receptor tyrosine kinase)
- MB (myoglobin)
- PROS1 (protein S)
- MBP (myelin basic protein)
- CDH1 (cadherin 1)

Gene set: spindle cell synovial sarcoma
